Self-reported hypertension 20002 1065
Homo sapiens, Enrichr library UK Biobank GWAS v1

Set type: genes mapped to variants associated with a trait
Resource: https://www.ukbiobank.ac.uk/tag/gwas/

Genes (288):
EBF1, SOX7, AEBP2, AGT, HIPK2, RRAS, ZBTB10, AKR1B10, NMT1, ADK, PDILT, NDUFAF6, SVEP1, SH3TC2, KCNK5, MRAP, SGCG, NT5C2, TNS2, PLCB1, LRRC10B, GATA4, NFATC2, IRAK1BP1, SLC35F1,
PLPP3, SIK2, H1-7, HIC1, LSP1, TRIM48, PRDM6, LINC02912, COL4A1, OR5W2, SLC6A8, SEPTIN9, LRRC55, EXD1, NAV1, RSPO3, ZNF689, EFR3B, MSRA, SLC2A4, FOXP2, HNF4G, NGF, CHD3, PRSS36,
HOXA13, CARINH, FGF9, HECTD4, MADD, CSK, COPS4, ZNF184, SH2B3, POM121C, SNX16, BAG6, NEK10, PAQR5, HOXC5, TBX2, RXFP2, TBC1D19, RGL3, CARMIL1, BICC1, CFAP58, KDM2B, ZNF423, CERS5,
NEGR1, SNTG1, NHERF2, KCNN2, HLA-DQB1, TFAP2B, SLC9B1, UBN1, C1GALT1, JMJD1C, PODXL, KCNK3, ZDHHC18, GIP, CWF19L2, ZC3HC1, FBN2, XKR6, ZNF831, NAA60, GML, SLC39A8, PKHD1, IL37, LINC02911,
SLC4A10, KAT5, CACNB2, DLG2, ADRB1, MYO9B, MECOM, NCF1, INPP5A, TMEM161B, ATP2B1, MRAS, PPT2, EBF2, CLINT1, TERT, DPEP1, SETBP1, TRIM49B, CABCOCO1, TNKS, FIGN, OR4C13, TBC1D12, SOS2,
ACE, SERPINI1, SLC7A1, DEFB112, TBC1D1, KLF14, ENPEP, TMEM26, LINC02871, KCNJ11, FES, GTF2B, ATXN2, ADO, TMEM72, HSF5, UMOD, ADH1B, HFE, LIMA1, VDR, ACOX1, NR3C2, GOSR2, HSD17B12,
RERE, PDE10A, GIT2, DCDC1, REEP3, SBF2, RNF34, RPH3A, SEC61A1, ADRA1D, SLC30A5, SWAP70, CCDC170, IRS1, TRIM66, RGS7BP, RIMKLB, FOLH1, UBAP1, CREB3L1, APOLD1, WT1, CMIP, IRF1, CYP11B2,
NCALD, ADCY9, DBH, NPR1, ZBTB46, CACNA1D, GTF2IRD2, SORCS3, PRKAG2, HAAO, RAPSN, HIVEP3, OR4C12, RAD51B, DPYSL2, FURIN, NDP, FAM167A, JARID2, INSR, PIK3CG, PPP1R1C, PTEN, WNT3A, FGFR2,
MEF2C, ZNF318, RORA, GUCY1A1, KCNK2, OR8U3, ATP5MC1, NOS3, FTO, AXIN1, HLX, REXO1, PLEKHG1, RASIP1, PIP4K2B, MC4R, PCDH18, FOSL2, NIN, ABHD17C, NCOA1, PKP4, CASZ1, FGF5, TMEM219,
TCF21, PRL, NSD1, METTL4, JPH2, TFCP2, ARHGAP42, USP38, SYT14, RSRC1, THADA, NPR3, NAA25, H4C3, ZZEF1, PQBP1, PBX2, BANK1, PURG, SOX6, CDC25A, NPNT, OVOL1, NOC3L, CYP2C19,
PTPRJ, KAT8, MEX3C, HRCT1, WBP1L, CCDC33, FHL5, TSC22D2, WNT2B, RYK, BMAL1, ATF1, SLC4A7, NRIP1, OR5B12, ATG7, PRKD3, SLC25A37, MSL2, RALYL, SIK1, OR4C11, ERI1, TRAP1, STAG1,
RUNX3, CDC73, CYP1A2, OR4A5, LCORL, LMAN1L, NAA16, DEFB136, CKAP5, TRIM36, HSPA4, PPP1CC, LFNG
